GO term: regulation of phenylpropanoid metabolic process
Species: Arabidopsis thaliana
Database: Gene Ontology annotations
Description: Any process that modulates the frequency, rate or extent of phenylpropanoid metabolic process.
Identifier: GO:2000762
Synonyms: regulation of phenylpropanoid metabolism
Parent terms: is a regulation of secondary metabolic process
Regulates: regulates phenylpropanoid metabolic process
Child terms with annotated genes: regulation of lignin biosynthetic process (14); regulation of sinapate ester biosynthetic process (1); regulation of proanthocyanidin biosynthetic process (3)
Aspect: biological process
Evidence codes: IBA biological aspect of ancestor; IDA direct assay; IEA electronic annotation; IGI genetic interaction; IMP mutant phenotype

Genes annotated directly (16):
- AT1G15670 (Galactose oxidase/kelch repeat superfamily protein): acts upstream of or within, IGI with AT1G80440, AT3G59940 PMID:24363316 | involved in, IEA; IBA
- AT1G55270 (Galactose oxidase/kelch repeat superfamily protein): acts upstream of or within, IMP PMID:30542810 | involved in, IBA
- AT1G80440 (Galactose oxidase/kelch repeat superfamily protein): acts upstream of or within, IGI with AT1G15670, AT3G59940 PMID:24363316 | involved in, IEA; IBA
- AT2G06020 (Homeodomain-like superfamily protein): involved in, IBA
- AT2G44130 (Galactose oxidase/kelch repeat superfamily protein): acts upstream of or within, IMP PMID:25502410 | involved in, IEA; IBA
- AT3G59940 (Galactose oxidase/kelch repeat superfamily protein): acts upstream of or within, IGI with AT1G15670, AT1G80440 PMID:24363316 | involved in, IEA; IBA
- AT5G45580 (Homeodomain-like superfamily protein): acts upstream of or within, IMP PMID:27125220 | involved in, IBA
- BEE1 (BR enhanced expression 1): acts upstream of or within, IMP PMID:27125220
- MYB20 (myb domain protein 20): acts upstream of or within, IGI with MYB42, MYB85, MYB43 PMID:31871072
- MYB39 (myb domain protein 39): acts upstream of or within, IDA PMID:32027440; IMP PMID:32027440
- MYB4 (myb domain protein 4): acts upstream of or within, IMP PMID:11080161
- MYB42 (myb domain protein 42): acts upstream of or within, IGI with MYB20, MYB85, MYB43 PMID:31871072
- MYB43 (myb domain protein 43): acts upstream of or within, IGI with MYB20, MYB42, MYB85 PMID:31871072
- MYB85 (myb domain protein 85): acts upstream of or within, IGI with MYB20, MYB42, MYB43 PMID:31871072
- REF4 (reduced epidermal fluorescence 4): acts upstream of or within, IGI with RFR1 PMID:22167189 | involved in, IEA; IBA
- RFR1 (REF4-related 1): acts upstream of or within, IMP PMID:22167189 | involved in, IEA; IBA

Further genes annotated to more specific terms (13):
ABCG29, AT1G27461, AT1G61590, AT3G55580, AtMYB103, BCB, MSBP1, PRX52, TT16, TT8, UKL2, WRKY13, XIP1
